Organism: Homo sapiens
Source: MSigDB 2026.2.Hs, Human Phenotype Ontology

Members (9):
CATIP TTC29 ACTL9 CFAP206 IQCN DNAH17 ARMC2 CFAP69 CFAP70

Set: HP_TAPERED_SPERM_HEAD
Tapered sperm head. Sperm with cigar-shaped heads that gradually dimish in diameter (taper). [PMID:28692759]
Exact source: HP:0032562
